Organism: Mus musculus
Source: Gene Ontology annotations
Aspect: biological process
Evidence codes: IBA biological aspect of ancestor; IGI genetic interaction; IMP mutant phenotype

Genes annotated directly (7):
- Ncapd3 (non-SMC condensin II complex, subunit D3): involved in, IBA
- Smc4 (structural maintenance of chromosomes 4): acts upstream of or within, IMP (occurs in oocyte) PMID:21795393
- Ncapd2 (non-SMC condensin I complex, subunit D2): involved in, IBA
- Gcna (germ cell nuclear acidic protein): acts upstream of or within, IMP (occurs in spermatocyte) PMID:31839538
- Smc2 (structural maintenance of chromosomes 2): acts upstream of or within, IMP (occurs in oocyte) PMID:21795393
- Ncaph2 (non-SMC condensin II complex, subunit H2): involved in, IMP (part of female meiotic nuclear division; occurs in oocyte; occurs in ovary; occurs in nucleus) PMID:25961503; IBA
- Ncaph (non-SMC condensin I complex, subunit H): acts upstream of or within, IMP (occurs in oocyte) PMID:21795393 | involved in, IGI with Ncaph2 (part of female meiotic nuclear division; occurs in oocyte; occurs in ovary; occurs in nucleus) PMID:25961503

GO term: meiotic chromosome condensation
Compaction of chromatin structure prior to meiosis in eukaryotic cells.
Identifier: GO:0010032
Synonyms: chromosome condensation involved in meiotic cell cycle
Parent terms: is a chromosome condensation; is a chromosome organization involved in meiotic cell cycle
